GO term: angiotensin receptor activity
Species: Macaca mulatta
Database: Gene Ontology annotations
Description: Combining with angiotensin to initiate a change in cell activity.
Identifier: GO:0001595
Parent terms: is a G protein-coupled peptide receptor activity
Child terms with annotated genes: angiotensin type I receptor activity (1); angiotensin type II receptor activity (3)
Aspect: molecular function
Evidence codes: IBA biological aspect of ancestor

Genes annotated directly (1):
- MAS1 (MAS1 proto-oncogene, G protein-coupled receptor): enables, IBA

Further genes annotated to more specific terms (3):
AGTR1, AGTR2, AGTRAP
